mitochondrial inner membrane peptidase complex
Candida tropicalis MYA-3404, Gene Ontology annotations

Protease complex of the mitochondrial inner membrane, consisting of at least two subunits, involved in processing of both nuclear- and mitochondrially-encoded proteins targeted to the intermembrane space.

Identifier: GO:0042720
Synonyms: mitochondrion inner membrane peptidase complex
Parent terms: is a inner mitochondrial membrane protein complex; is a serine-type endopeptidase complex
Aspect: cellular component
Evidence codes: IEA electronic annotation

Genes annotated directly (1):
- CTRG_03550 (uncharacterized protein): part of, IEA
